Disease: APP-related cerebral amyloid angiopathy
Species: Rattus norvegicus
Database: Alliance of Genome Resources disease annotations
Description: A cerebral amyloid angiopathy that has material basis in an autosomal dominant mutation of APP on chromosome 21q21.3.
Identifier: DOID:0070028
Synonyms: Cerebral Amyloid Angiopathy, App-Related; Cerebral Hemorrhage with Amyloidosis, Hereditary, Dutch Type; cerebroarterial amyloidosis, APP-related; HCHWAD; hereditary amyloidosis with cerebral hemorrhage, Dutch variant
Parent terms: is a autosomal dominant disease; is a Cerebral Hemorrhage; is a Familial Amyloidosis; is a cerebral amyloid angiopathy
Evidence codes: IEA electronic annotation

Associated genes (1):
- App (amyloid beta precursor protein): implicated via orthology, IEA based on APP (Hsa)
